GO term: deoxyribonuclease II activity
Species: Drosophila melanogaster
Database: Gene Ontology annotations
Description: Catalysis of the endonucleolytic cleavage of DNA to nucleoside 3'-phosphates and 3'-phosphooligonucleotide end-products.
Identifier: GO:0004531
Parent terms: is a DNA endonuclease activity, producing 3'-phosphomonoesters
Aspect: molecular function
Evidence codes: IBA biological aspect of ancestor; IEA electronic annotation; IMP mutant phenotype; NAS non-traceable author statement; TAS traceable author statement

Genes annotated directly (1):
- DNaseII (Deoxyribonuclease II): enables, NAS PMID:10908589; TAS PMID:14644493; IMP PMID:16854402; IEA; 1 more
